Organism: Xenopus tropicalis
Source: Alliance of Genome Resources disease annotations
Evidence codes: IEA electronic annotation

Associated genes (1):
- sdccag8 (serologically defined colon cancer antigen 8): implicated via orthology, IEA based on SDCCAG8 (Hsa)

Disease: Senior-Loken syndrome 7
A Senior-Loken syndrome that has material basis in homozygous or compound heterozygous mutation in the SDCCAG8 gene on chromosome 1q43.
Identifier: DOID:0061281
Synonyms: SLSN7
Parent terms: is a Senior-Loken syndrome; is a retinal degeneration
